# Increased Circulating Aspartate Transaminase Level (MP:0005343)

Organism: Mus musculus
Source: Enrichr library KOMP2 Mouse Phenotypes 2022
Set type: genes associated with a phenotype
Resource: https://www.mousephenotype.org/

Genes (221):
Aak1, Abca6, Abcb11, Abcb4, Abcc2, Abcg8, Acbd3, Adora2a, Agl, Aifm3, Ajap1, Aktip, Antkmt, Anxa1, Ap4e1, Ap4m1, Apbb2, Arb2a, Arhgap25, Arhgap29, Arhgef4, Arhgef6, Armc2, Asb2, Atf4,
Atxn3, Awat2, Bach2, Barx2, Bbs5, Bmp6, Bpifb1, Bscl2, C1qc, C1qtnf3, Cabcoco1, Cacybp, Cckar, Cd300ld, Cdc42, Cdc42ep3, Cgas, Chd2, Chrnb2, Clpp, Cntfr, Cog6, Cox15, Cpe, Csnk1g2,
Ctdspl, Ctsa, Ctsd, Cwc22, Cxcl17, Cyb561, Cyp27b1, Cyp4b1, Daam2, Dclk1, Dmd, Dnase1l2, Dner, Dse, Dtx3l, Dusp11, Dusp3, Dym, Eea1, Eif4g1, Elk4, Elp6, Epg5, Eps8l2, Fam163a,
Fam199x, Fars2, Fbxo38, G2e3, Gatm, Ghrhr, Gja8, Glrb, Golga3, Gpr22, Gpx7, Grtp1, H6pd, Hdac8, Hddc3, Hexb, Cpd, Hook3, Hs3st3a1, Ica1, Ift122, Il2ra, Irf6, Itch, Itgal,
Kcng4, Klf7, Lepr, Lrrk1, Lum, Lyar, Man2a1, Mbip, Mdn1, Mfsd1, Mfsd8, Mipol1, Mkrn2, Mlh1, Mmd, Morc3, Mtf1, Mtmr14, Myh9, Nav2, Ncapd3, Nfkb1, Niban3, Noc4l, Nr1h4,
Nrxn1, Ociad2, Otog, P2ry14, Paox, Papola, Pcdh9, Pck2, Pdia4, Pdzd8, Pepd, Pgd, Phip, Pkig, Plag1, Plcb1, Plekhm1, Polr1d, Ppp1r9b, Prkaa2, Prkcz, Prkd3, Prmt6, Prom2, Prr9,
Rab23, Rab33b, Rab39b, Ralgps1, Rec8, Retreg3, Rhbdl1, Rit1, Rnf10, Rnf168, Rnf208, Rps26, Rxfp2, S100a14, Sack1d, Satb1, Sec31a, Septin14, Setd4, Setd6, Sfr1, Sgta, Sh3bp2, Sh3gl2, Sidt2,
Slbp, Slc29a3, Slc30a8, Slc38a10, Slc46a1, Smarca2, Spmip9, Spop, Spred1, Spryd3, Stk3, Stk32a, Susd6, Taf6, Tanc1, Tbc1d22a, Tcf20, Tex261, Thbs1, Tigd3, Tmc8, Tmem108, Tmem11, Tmem175, Tmem237,
Tmem68, Tnip1, Tnks, Top2a, Trmo, Trub1, Tulp3, Ubqln4, Uhrf1, Usp33, Usp54, Vangl1, Vcf1, Vgf, Vps13c, Vrk1, Vsig4, Wdhd1, Yod1, Zbtb43, Zmat5
